Organism: Homo sapiens
Source: KEA3, GTEx.coexp library
Content: genes co-expressed with the kinase across GTEx samples

Co-expressed genes (300):
PLIN5, LIPE-AS1, CDC42EP4, ECHDC1, NMT2, PKD1L2, GPC3, ARHGAP42, KLHL30, MGST1, BTNL9, TMEM132C, CIDEC, RNF125, PCNT, ABLIM3, SAR1B, C19orf12, ALDH2, PGM1, PNPLA2, ADAMTS5, GSC, ADGRL4, ZBED3-AS1,
EBF1, LINC01140, NODAL, ANGPTL2, DEFB132, ACADS, ANGPTL4, PDE3B, ACSS2, MCCC1, NXNL1, GPD1, UVRAG, FGF10-AS1, APOL6, TIE1, NRIP1, C14orf180, RRN3, RAMP2-AS1, MT1A, FAM241A, TXLNG, CAT, NR1H3,
TRHDE-AS1, ATOSA, ABCD2, RBP7, SLC66A1LP, DERL1, SLC29A4, PRRT4, TIMP4, HCAR1, SLC25A16, ABCC9, LPL, PRXL2A, SAMM50, ORMDL3, TNMD, AGPAT2, LINC01484, SLC25A1, SLC25A25, UGP2, HIPK3, AKR1C1, PALMD,
TLN2, PCDHB3, SEMA3G, E2F6, FAH, COX14, CSAD, APIP, NFU1, WDPCP, MET, RASD1, PRKAR2B, LINC02237, HSD11B1-AS1, BCL2L13, BMP6, SLC7A10, PPP2R1B, MEOX1, PFKFB1, ECPAS, FAM89A, AIFM2, PLIN1,
NANOS1, TMEM135, EIF4EBP2, LVRN, CEP68, AKR1C2, ECHDC3, SCN4A, ARHGEF7-AS2, MLXIPL, ADAMTS15, SLC7A2, APOLD1, PROKR1, FZD4-DT, PC, PLXNA4, GBE1, PEX19, ZBED3, STBD1, AVPR2, SCRN2, LINC01239, LIFR,
FAM110D, ARID5B, PRDX6, EGFLAM, CEBPA-DT, RAMP2, POLR3GL, NIPSNAP3B, ACO1, NOSTRIN, LINC02202, ELMOD3, WWP1, LIMS1, LAMC1-AS1, PEX11A, ACVR1C, EIF1, SRPX, GYG2P1, CPM, ZFAND5, DLC1, FGF10, GABRE,
RNFT1-DT, ASPH, CIDEA, CYB5A, GSE1, RHOXF1-AS1, VWF, TMED5, AFAP1L1, FAM124B, PDK4, PPP1R1A, HTR1F, MTARC1, ABHD15, GYG2, ADRA2A, CD36, ITIH5, FGD5, GHR, INHBB, MOCS1, ECI2, FOXO1,
LINC01697, ACOT2, MYCT1, TRARG1, OPN4, BCAR3, PTGER3, NWD2, PSMD8, MMRN2, ARHGEF15, SERPINF1, LINC02240, LGALS12, S1PR1, EBF3, USP24, ACACB, RDH5, WNT11, PPARG, PLIN4, SRPX2, LINC02082, RETSAT,
NMB, PSMA7, ADIPOQ, SPAAR, FZD4, ALDH1L1, BTD, TBC1D15, MYMX, FOXJ3, SOX17, MEST, CFD, TBC1D16, SLC19A2, CYYR1, HOXB-AS1, CLCC1, COQ8A, PRICKLE2-AS1, SLC7A6, SAR1A, ITSN1, CD248, ADGRF5,
TMEM192, DUSP4, BOK, ANGPT4, PTPRM, LHX6, SH3BP5, FABP4, NMD3, VEGFB, HID1-AS1, SSC4D, GPR4, APOL4, ACER2, GFRAL, MAP1LC3C, SYNE3, AGTR1, HADH, GPR146, SMYD4, ROCK2, CHMP1B, ROBO4,
ALG9, GPAM, FASN, TBX15, LIPE, PFKFB3, DIPK2B, MTHFD1, SLC19A3, ADIPOQ-AS1, GABARAPL1, GALNT15, IRX6, EEPD1, ESYT1, CRLS1, LEP, PLAAT3, KLB, LARP4, ADH1B, TMEM70, CNTFR, STAT5A, TEK,
RNASE4, ACSS3, NOTCH4, MESP1, CD300LG, PEMT, VKORC1L1, ZNF366, CEBPA, FGF12-AS2, GARRE1, CDH5, PRXL2C, RPGR, MOGAT1, HEBP2, ANO6, IRS2, ITGB1BP1, PDE4D, ARHGAP20, G0S2, AQP7, PDP2, FAM162B

Kinase: SIK2 (salt inducible kinase 2)
